# overnutrition

Organism: Homo sapiens
Source: Harmonizome dataset DISEASES Curated Gene-Disease Association Evidence Scores
Set type: disease
Association: gene-disease associations by integrating evidence from manual literature curation
Measurement: association by literature curation

Updated outdated UMLS CUI. (Human Disease Ontology, DOID_654)

Genes (49):
- ALMS1 (ALMS1 centrosome and basal body associated protein)
- VPS13B (vacuolar protein sorting 13 homolog B)
- MKKS (MKKS centrosomal shuttling protein)
- KIF7 (kinesin family member 7)
- BBS12 (Bardet-Biedl syndrome 12)
- RETN (resistin)
- CCDC28B (coiled-coil domain containing 28B)
- PPARG (peroxisome proliferator activated receptor gamma)
- LZTFL1 (leucine zipper transcription factor like 1)
- CEP19 (centrosomal protein 19)
- NR0B2 (nuclear receptor subfamily 0 group B member 2)
- BBS10 (Bardet-Biedl syndrome 10)
- TRIM32 (tripartite motif containing 32)
- BBS1 (Bardet-Biedl syndrome 1)
- TUB (TUB bipartite transcription factor)
- MKS1 (MKS transition zone complex subunit 1)
- UCP1 (uncoupling protein 1)
- ADRB3 (adrenoceptor beta 3)
- MRAP2 (melanocortin 2 receptor accessory protein 2)
- WDPCP (WD repeat containing planar cell polarity effector)
- INPP5E (inositol polyphosphate-5-phosphatase E)
- BBS9 (Bardet-Biedl syndrome 9)
- BBS4 (Bardet-Biedl syndrome 4)
- ENPP2 (ectonucleotide pyrophosphatase/phosphodiesterase 2)
- ADIPOQ (adiponectin, C1Q and collagen domain containing)
- PNPLA3 (patatin like domain 3, 1-acylglycerol-3-phosphate O-acyltransferase)
- TTC8 (tetratricopeptide repeat domain 8)
- BBS7 (Bardet-Biedl syndrome 7)
- ARL6 (ARF like GTPase 6)
- IFT27 (intraflagellar transport 27)
- TMEM67 (transmembrane protein 67)
- LEP (leptin)
- POMC (proopiomelanocortin)
- CEP290 (centrosomal protein 290)
- DYRK1B (dual specificity tyrosine phosphorylation regulated kinase 1B)
- FTO (FTO alpha-ketoglutarate dependent dioxygenase)
- SLC6A14 (solute carrier family 6 member 14)
- LEPR (leptin receptor)
- NTRK2 (neurotrophic receptor tyrosine kinase 2)
- ENPP1 (ectonucleotide pyrophosphatase/phosphodiesterase 1)
- TTC21B (tetratricopeptide repeat domain 21B)
- BBS2 (Bardet-Biedl syndrome 2)
- HDAC8 (histone deacetylase 8)
- MC4R (melanocortin 4 receptor)
- UCP3 (uncoupling protein 3)
- CARTPT (CART prepropeptide)
- BBS5 (Bardet-Biedl syndrome 5)
- AGRP (agouti related neuropeptide)
- PCSK1 (proprotein convertase subtilisin/kexin type 1)
